# KLF17 (KLF transcription factor 17)

Organism: Homo sapiens
Source: ChEA3, GTEx co-expression library
Content: the 300 genes whose expression follows the factor's most closely across GTEx samples

Co-expressed genes (300):
LYZL4, LINC00927, GARIN1B, CCDC116, FBXO24, ERICH2, LYZL2, SUN5, IRGC, FNDC11, CFAP97D1, TMEM270, UBL4B, SPACA4, LINC01095, TMCO2, TEX38, CSMD2-AS1, SPACA1, ACTL7B, CIMIP4, CCDC182, RNF148, ACTL7A, KLHL10,
RNF151, LYZL1, CALR3, TBC1D21, RGSL1, SPACA3, TULP2, HMGB4, TMEM210, SPATA19, FAM221B, CCDC27, ODF2, SPACA7, FTMT, LRRC74A, DAB1-AS1, H1-7, ZNRF4, IQCF3, PROCA1, TBATA, GTSF1L, IZUMO2, PRSS54,
SUN3, TSKS, IQCF1, CCDC185, TXNDC2, ACRV1, SRRM5, LINC01471, SPMAP2, CASC16, PDCL2, ACTRT3, CHCT1, LRRC18, FANCD2OS, DRICH1, SPATA31F1, CDIPTOSP, EQTN, OR2H1, RFPL3S, NT5C1B, MISFA, SAXO1, BPIFA3,
PHACTR2-AS1, NUTM1, TSACC, ADAM29, C20orf141, TBC1D28, SPATA46, SOX30, LARGE-AS1, TMEM239, DDI1, SPATA31G1, GARIN5B, CCDC196, CIMIP2A, ZC3H11D, SMKR1, TEKT3, ZBTB20-AS1, ACTRT2, CCDC89, TEX35, C16orf90, TEKT5, LINC01304,
CCIN, LINC02583, MARCHF10, TSGA13, PRR30, LEMD1, EFCAB6, GAPDHS, CPA5, DNAJB8, BANF2, GSG1, ACTL9, CNBD2, C16orf82, SMG7-AS1, DNAJC5B, RNF133, FAM217A, IGSF11-AS1, CCDC70, TCP11, CABYR, LINC00347, SPEM1,
CCDC87, TEX51, SPATA12, CCER1, GOLGA2P9, ODF1, GARIN5A, PRSS37, C12orf42, RPL10L, LINC02901, BOD1L2, CFAP184, FAM186B, CST13P, FNDC8, GARIN3, SSMEM1, MMEL1, C8orf74, TEX53, CATSPER4, C10orf62, YBX2, ACTL10,
SPATA42, GALNTL5, IQCF2, ROPN1, SLFNL1, UBQLN3, CATSPERZ, SMCP, C9orf153, BTG4, OAZ3, TSPAN16, CCT8L2, ASB17, AKAP3, PFN4, SPMIP5, TNP1, TEX46, DEUP1, LINC00658, TTLL10, TEX55, SAXO5, MACROD2-AS1,
TMCO5A, KIF2B, PRSS55, ACRBP, FSCN3, CCDC54, CBY2, ROPN1B, PLCZ1, ABHD1, LINC03156, SCP2D1, LINC01350, C11orf65, TPPP2, PGK2, PHF7, GTSF1, TRIML1, SPATA3-AS1, LINC01191, CMTM2, GK2, C16orf96, SPMIP3,
SPPL2C, CRISP2, STPG3, SPATA33, DYNLRB2, TPD52L3, PWRN2, MAEL, CT62, PCSK4, ADAD1, ACSBG2, SPATA31J1, TTC29, LINC00635, CCDC63, SPZ1, PPP1R2B, TTC23L, SPATA4, TTLL8, SEPTIN12, DSCR9, GGN, SPATS1,
ERICH6, SPATA31D3, NUPR2, MS4A6E, CEP295NL, PRKACG, FIMP1, LINC00710, ROPN1L, LEF1-AS1, FREY1, WBP2NL, SPEM2, DSCR8, TCP10L, CLPB, LRRC36, ACR, PACRG-AS2, SPATA3, UBE2U, LINC00851, SLIT2-IT1, ISG20L2, TSBP1,
VWA3B, CATSPERT, SPATA31D1, LRRC27, SPATA32, LINC00616, C3orf22, CIBAR1P2, CFAP100-DT, MARCHF11, GOLGA6L7, GABRG3-AS1, GARIN2, COX8C, SYCE3, PABPC3, LINC01255, TEKTL1, PRRX2-AS1, LINC01744, SPATA17, MROH5, PDHA2, ADIG, C1orf56,
C10orf120, CAGE1, CAPZA3, DNAJB8-AS1, SPATA31D5P, DRC10, CYLC2, SPA17, TEX44, LINC01760, SPMIP4, FBXO39, TRIM36, TEX56P, AKNAD1, C1orf185, LINC01539, DRC5, C9orf43, IZUMO4, ADAM32, MIR663AHG, RNASE11, PRM1, IL13
